Organism: Drosophila melanogaster
Source: Gene Ontology annotations
Aspect: cellular component
Evidence codes: IBA biological aspect of ancestor

Genes annotated directly: part of, IBA (4):
- Acn (Acinus)
- CG34334 (uncharacterized protein)
- Rnp4F (RNA-binding protein 4F)
- RnpS1 (RNA-binding protein S1)

GO term: ASAP complex
A protein complex involved in regulation of mRNA processing and apoptosis. It binds to RNA in a sequence-independent manner and is recruited to the EJC prior to or during the splicing process. In humans the core proteins are RNPS1, SAP18 and ACIN1.
Identifier: GO:0061574
Parent terms: is a protein-containing complex
